Organism: Bos taurus
Source: Gene Ontology annotations
Aspect: biological process
Evidence codes: ISS sequence or structural similarity

Genes annotated directly (1):
- SYNJ1 (synaptojanin 1): involved in, ISS

GO term: phosphatidylinositol catabolic process
The chemical reactions and pathways resulting in the breakdown of phosphatidylinositol, any glycophospholipid with its sn-glycerol 3-phosphate residue is esterified to the 1-hydroxyl group of 1D-myo-inositol.
Identifier: GO:0031161
Synonyms: phosphatidylinositol breakdown; phosphatidylinositol catabolism; phosphatidylinositol degradation; PtdIns catabolic process; PtdIns catabolism
Parent terms: is a glycerophospholipid catabolic process; is a phosphatidylinositol metabolic process
